# dorsal/ventral pattern formation

Organism: Rattus norvegicus
Source: Gene Ontology annotations
Aspect: biological process
Evidence codes: IBA biological aspect of ancestor; IEA electronic annotation; ISO sequence orthology; ISS sequence or structural similarity

The regionalization process in which the areas along the dorsal/ventral axis are established that will lead to differences in cell differentiation. The dorsal/ventral axis is defined by a line that runs orthogonal to both the anterior/posterior and left/right axes. The dorsal end is defined by the upper or back side of an organism. The ventral end is defined by the lower or front side of an organism.

Genes annotated directly (10):
- Bmpr1a (bone morphogenetic protein receptor type 1A): acts upstream of or within, ISO | involved in, IBA
- Chrd (chordin): acts upstream of or within, ISO | involved in, IBA
- Fbxl15 (F-box and leucine-rich repeat protein 15): involved in, ISS
- Gli1 (GLI family zinc finger 1): acts upstream of or within, ISO | involved in, IEA
- Gli2 (GLI family zinc finger 2): acts upstream of or within, ISO | involved in, IEA
- Gli3 (GLI family zinc finger 3): acts upstream of or within, ISO | involved in, IEA
- Lhx1 (LIM homeobox 1): acts upstream of or within, ISO | involved in, ISS
- Lmx1b (LIM homeobox transcription factor 1 beta): involved in, ISO
- Nog (noggin): involved in, ISO
- Shh (sonic hedgehog signaling molecule): acts upstream of or within, ISO | involved in, ISS

Genes annotated directly: acts upstream of or within, ISO (37):
- Apc (APC regulator of WNT signaling pathway)
- Lhx3 (LIM homeobox 3)
- Bmpr1b (bone morphogenetic protein receptor type 1B)
- Kif3a (kinesin family member 3a)
- Ift122 (intraflagellar transport 122)
- Noto (notochord homeobox)
- Ift172 (intraflagellar transport 172)
- Gas1 (growth arrest-specific 1)
- Hoxa11 (homeobox A11)
- Prop1 (PROP paired-like homeobox 1)
- Fkbp8 (FKBP prolyl isomerase 8)
- Disp1 (dispatched RND transporter family member 1)
- Arl13b (ARF like GTPase 13B)
- Ift88 (intraflagellar transport 88)
- Hoxa2 (homeobox A2)
- Hoxb2 (homeobox B2)
- Pax6 (paired box 6)
- Hhip (Hedgehog-interacting protein)
- Ift52 (intraflagellar transport 52)
- Tbx20 (T-box transcription factor 20)
- Ptch1 (patched 1)
- Edn1 (endothelin 1)
- Ovol2 (ovo-like zinc finger 2)
- Foxa2 (forkhead box A2)
- Dync2h1 (dynein cytoplasmic 2 heavy chain 1)
- Smo (smoothened, frizzled class receptor)
- Wnt7a (Wnt family member 7A)
- Otx2 (orthodenticle homeobox 2)
- Lhx2 (LIM homeobox 2)
- En1 (engrailed homeobox 1)
- Lrp4 (LDL receptor related protein 4)
- Axin1 (axin 1)
- Ctnnb1 (catenin beta 1)
- Tgif1 (TGFB-induced factor homeobox 1)
- Foxg1 (forkhead box G1)
- Hoxd11 (homeobox D11)
- Sp8 (Sp8 transcription factor)

Genes annotated directly: involved in, IBA (5):
Tll1, Acvr1, Bmp1, Acvrl1, Tll2

Further genes annotated to more specific terms (40):
Foxa1, Sox1, Rnf220, Ascl1, Dbx1, Nkx2-1, Nbl1, Fgf8, Wnt3a, Psen1, Fuz, Ttc21b, Wnt3, Sfrp1, Foxn4, Gsc, Smad2, Bmp4, Tctn1, Psen2, Nkx2-2, Six3, Sufu, Gsx2, Cer1,
Vax2, Dll4, Grem2, Rab23, Dmrt3, Lrp6, Smad6, Mdfi, Mnx1, Axin2, Pax7, Tulp3, Intu, Senp2, Grem1

Identifier: GO:0009953
Synonyms: dorsal-ventral pattern formation; dorsoventral pattern formation
Parent terms: is a regionalization
Child terms with annotated genes: dorsal/ventral axis specification (13); spinal cord dorsal/ventral patterning (19); forebrain dorsal/ventral pattern formation (7); dorsal/ventral neural tube patterning (20); determination of dorsal/ventral asymmetry (4); determination of dorsal identity (4)
